phosphatidylinositol-3-phosphate phosphatase activity
Canis lupus familiaris, Gene Ontology annotations

Catalysis of the reaction: 1-phosphatidyl-1D-myo-inositol 3-phosphate + H2O = 1-phosphatidyl-1D-myo-inositol + phosphate.

Identifier: GO:0004438
Synonyms: phosphatidylinositol-3-phosphatase activity
Parent terms: is a phosphatidylinositol monophosphate phosphatase activity
Aspect: molecular function
Evidence codes: IBA biological aspect of ancestor; IEA electronic annotation; ISS sequence or structural similarity

Genes annotated directly (5):
- MTM1 (myotubularin 1): enables, IBA; IEA
- MTMR1 (myotubularin related protein 1): enables, IBA; IEA
- MTMR14 (myotubularin related protein 14): enables, IEA; IBA
- MTMR2 (myotubularin related protein 2): enables, IBA; IEA
- PTEN (phosphatase and tensin homolog): enables, ISS; IEA

Genes annotated directly: enables, IEA (5):
- MTMR3 (myotubularin related protein 3)
- MTMR4 (myotubularin related protein 4)
- MTMR6 (myotubularin related protein 6)
- MTMR7 (myotubularin related protein 7)
- SACM1L (SAC1 like phosphatidylinositide phosphatase)
